# oxidation-reduction process

Organism: Homo sapiens
Source: Harmonizome dataset GO Biological Process Annotations 2015
Set type: biological process

A metabolic process that results in the removal or addition of one or more electrons to or from a substance, with or without the concomitant removal or addition of a proton or protons. (Gene Ontology, GO_0055114)

Genes (939):
AASS ABCC4 ABCC8 ABCD1 ABCD2 ABCD3 ACAA1 ACACA ACACB ACAD10 ACAD11 ACAD8 ACAD9 ACADL ACADM ACADS ACADSB ACADVL ACLY ACOT8 ACOX1 ACOX2 ACOX3 ACOXL ACSM1
ACSS1 ACSS2 ADCY1 ADCY2 ADCY3 ADCY4 ADCY5 ADCY6 ADCY7 ADCY8 ADCY9 ADGRF5 ADH1A ADH1B ADH1C ADH4 ADH5 ADH6 ADH7 ADHFE1 ADI1 ADIPOQ ADIPOR1 ADIPOR2 ADO
ADRA2A ADRA2C ADRB1 ADRB3 AGL AGMO AGPAT1 AGPS AIFM1 AIFM2 AIFM3 AKAP5 AKR1A1 AKR1B1 AKR1B10 AKR1B15 AKR1C1 AKR1C2 AKR1C3 AKR1C4 AKR1D1 AKR1E2 AKR7A2 AKR7A3 AKT1
AKT2 ALDH16A1 ALDH18A1 ALDH1A1 ALDH1A2 ALDH1A3 ALDH1B1 ALDH1L1 ALDH1L2 ALDH2 ALDH3A1 ALDH3A2 ALDH3B1 ALDH3B2 ALDH4A1 ALDH5A1 ALDH6A1 ALDH7A1 ALDH8A1 ALDH9A1 ALDOB ALKBH1 ALKBH2 ALKBH3 ALKBH4
ALKBH5 ALKBH6 ALKBH7 ALKBH8 ALOX12 ALOX12B ALOX15 ALOX15B ALOX5 ALOXE3 AMACR AOC1 AOC2 AOC3 AOX1 APEX1 APOA1 APOA2 ASPDH ASPH ASPHD1 ASPHD2 ATP5F1A ATP5F1B ATP5F1C
ATP5F1D ATP5F1E ATP5MC1 ATP5MC2 ATP5MC3 ATP5ME ATP5MF ATP5MG ATP5PB ATP5PD ATP5PF ATP5PO BBOX1 BCKDHA BCKDHB BCO1 BCO2 BDH1 BDH2 BDNF BLOC1S1 BLVRA BLVRB BMP2 C5orf63
CACNA1A CACNA1C CACNA1D CACNA1E CACNA2D2 CAT CBR1 CBR3 CBR4 CCS CDO1 CH25H CHCHD4 CHCHD5 CHDH CHRM3 CLIC2 COQ6 COQ7 COQ9 COX10 COX15 COX19 COX4I1 COX4I2
COX5A COX5B COX6A1 COX6B1 COX6C COX7A2L COX7B COX7C COX8A COXFA4 CP CPOX CPS1 CPT1A CPT1B CPT1C CPT2 CRAT CREG1 CREG2 CROT CRYL1 CRYM CRYZ CRYZL1
CTBP1 CTBP2 CYB561 CYB561A3 CYB561D1 CYB561D2 CYB5A CYB5B CYB5R1 CYB5R2 CYB5R3 CYB5R4 CYB5R5 CYBA CYBB CYBRD1 CYC1 CYCS CYGB CYP11A1 CYP11B1 CYP11B2 CYP17A1 CYP19A1 CYP1A1
CYP1A2 CYP1B1 CYP20A1 CYP21A2 CYP24A1 CYP26A1 CYP26B1 CYP26C1 CYP27A1 CYP27B1 CYP27C1 CYP2A13 CYP2A6 CYP2A7 CYP2B6 CYP2C18 CYP2C19 CYP2C8 CYP2C9 CYP2D6 CYP2E1 CYP2F1 CYP2J2 CYP2R1 CYP2S1
CYP2U1 CYP2W1 CYP39A1 CYP3A4 CYP3A43 CYP3A5 CYP3A7 CYP46A1 CYP4A11 CYP4A22 CYP4B1 CYP4F11 CYP4F12 CYP4F2 CYP4F22 CYP4F3 CYP4F8 CYP4V2 CYP4X1 CYP4Z1 CYP51A1 CYP7A1 CYP7B1 CYP8B1 D2HGDH
DAO DBH DCT DCXR DDO DECR1 DECR2 DEGS1 DEGS2 DHCR24 DHCR7 DHDH DHFR DHFR2 DHODH DHRS1 DHRS11 DHRS12 DHRS13 DHRS2 DHRS3 DHRS4 DHRS7 DHRS7B DHRS7C
DHRS9 DHRSX DIO1 DIO2 DIO3 DLD DMAC2L DMGDH DNAJC10 DNAJC24 DOHH DPYD DUOX1 DUOX2 DUS1L DUS2 DUS3L DUS4L ECH1 ECHS1 ECI1 ECSIT EGLN1 EGLN2 EGLN3
EHHADH ENOX1 ENOX2 EPX ERO1A ERO1B ETFA ETFB ETFDH ETHE1 F8 FA2H FADS1 FADS2 FADS3 FADS6 FAR1 FAR2 FASN FASTKD1 FASTKD2 FASTKD3 FASTKD4 FASTKD5 FAXDC2
FDFT1 FDX1 FDX2 FDXR FFAR1 FMO1 FMO2 FMO3 FMO4 FMO5 FOXRED1 FOXRED2 FRRS1 FTH1 FTMT FTO FXN G6PC1 G6PD GAA GAPDH GAPDHS GBE1 GCDH GCG
GCGR GCK GFER GFOD1 GFOD2 GFPT1 GFPT2 GFUS GLDC GLP1R GLRX GLRX2 GLRX3 GLRX5 GLUD1 GLUD2 GLYR1 GMPR GMPR2 GNAS GNB1 GNB2 GNB3 GNB4 GNG10
GNG11 GNG12 GNG13 GNG2 GNG3 GNG4 GNG5 GNG7 GNG8 GNMT GPD1 GPD1L GPD2 GPX1 GPX2 GPX3 GPX4 GPX5 GPX6 GPX7 GPX8 GRHPR GRXCR1 GSK3A GSK3B
GSR GSTK1 GSTO1 GSTO2 GSTT1 GSTZ1 GYG1 GYG2 GYS1 GYS2 H6PD HAAO HACL1 HADH HADHA HADHB HAO1 HAO2 HBB HCCS HEPH HEPHL1 HGD HHIP HHIPL1
HHIPL2 HIBADH HIF1AN HIGD1A HIGD2A HMGCR HMOX1 HMOX2 HPD HPDL HPGD HR HSD11B1 HSD11B1L HSD11B2 HSD17B1 HSD17B10 HSD17B11 HSD17B12 HSD17B13 HSD17B14 HSD17B2 HSD17B3 HSD17B4 HSD17B6
HSD17B7 HSD17B8 HSD3B1 HSD3B2 HSD3B7 HSDL1 HSDL2 HTATIP2 IDH1 IDO1 IDO2 IFI30 IL4I1 IL6ST IMPDH1 IMPDH2 INS IPCEF1 IQGAP1 ITPR1 ITPR2 ITPR3 IVD IYD JMJD1C
JMJD6 KCNAB1 KCNAB2 KCNB1 KCNC2 KCNG2 KCNJ11 KCNS3 KDM1A KDM1B KDM2A KDM2B KDM3A KDM3B KDM4A KDM4B KDM4C KDM4D KDM4E KDM5A KDM5B KDM5C KDM5D KDM6A KDM6B
KDM7A KDM8 KDSR KIAA1191 KL KMO L2HGDH LBR LDHA LDHAL6A LDHAL6B LDHB LDHC LDHD LEP LEPR LIPF LOX LOXL1 LOXL2 LOXL3 LOXL4 LPO LTAP1 LTC4S
MAOA MAOB MAPK14 MARCKS MC4R MCEE ME1 ME2 ME3 MECP2 MECR MGST1 MGST2 MGST3 MICAL1 MICAL2 MICAL3 MIOX MLX MLXIPL MMAA MMUT MOXD1 MPO MRAP2
MSMO1 MSRA MSRB1 MSRB2 MSRB3 MT-ATP6 MT-ATP8 MT-CO1 MT-CO2 MT-CO3 MT-CYB MT-ND1 MT-ND2 MT-ND3 MT-ND4 MT-ND4L MT-ND5 MT-ND6 MT3 MTARC1 MTARC2 MTFR1 MTFR2 MTHFD1 MTHFD1L
MTHFD2 MTHFD2L MTHFR MTO1 MTRR MYBBP1A MYC NCF1 NCF4 NDOR1 NDUFA1 NDUFA10 NDUFA11 NDUFA12 NDUFA13 NDUFA2 NDUFA3 NDUFA5 NDUFA6 NDUFA7 NDUFA8 NDUFA9 NDUFAB1 NDUFAF1 NDUFAF2
NDUFB1 NDUFB10 NDUFB11 NDUFB2 NDUFB3 NDUFB4 NDUFB5 NDUFB6 NDUFB7 NDUFB8 NDUFB9 NDUFC1 NDUFC2 NDUFC2-KCTD14 NDUFS1 NDUFS2 NDUFS3 NDUFS4 NDUFS5 NDUFS6 NDUFS7 NDUFS8 NDUFV1 NDUFV2 NDUFV3
NFATC3 NFATC4 NHLRC1 NLRP11 NNT NOS1 NOS2 NOS3 NOX1 NOX3 NOX4 NOX5 NOXRED1 NQO1 NQO2 NR1D1 NSDHL NXN ODR4 OGFOD1 OGFOD2 OGFOD3 OXA1L OXNAD1 OXR1
P3H1 P3H2 P3H3 P4HA1 P4HA2 P4HA3 P4HTM PAH PAM PANK2 PAOX PARK7 PAX2 PCBD1 PCBD2 PCCA PCCB PCDH12 PCK2 PCYOX1 PCYOX1L PDIA2 PDIA3 PDIA5 PDPR
PECR PER2 PEX13 PEX2 PEX7 PFKFB1 PGD PGM1 PGM2 PGM2L1 PGM5 PHF2 PHF8 PHGDH PHKA1 PHKA2 PHKB PHKG1 PHKG2 PHYH PHYHD1 PID1 PINK1 PIPOX PIR
PKLR PLA2G7 PLOD1 PLOD2 PLOD3 PNPO POR PPARD PPARG PPARGC1A PPOX PPP1CA PPP1CB PPP1CC PPP1R1A PPP1R2 PPP1R3A PPP1R3B PPP1R3C PPP1R3D PPP1R3E PPP2R5D PRDX1 PRDX2 PRDX3
PRDX4 PRDX5 PRDX6 PRKAA1 PRKAA2 PRKAB2 PRKACA PRKACB PRKACG PRKAG2 PRKAG3 PRKAR1A PRKAR1B PRKAR2A PRKAR2B PRKCA PRLH PRODH PRODH2 PRXL2A PRXL2B PTGES2 PTGIS PTGR1 PTGR2
PTGR3 PTGS1 PTGS2 PXDN PXDNL PYCR1 PYCR2 PYCR3 PYGB PYGL PYGM PYROXD1 PYROXD2 QDPR QSOX1 QSOX2 RAP1A RAPGEF3 RAPGEF4 RDH10 RDH11 RDH12 RDH13 RDH14 RDH16
RDH5 RDH8 RETSAT RFESD RIOX1 RIOX2 RNLS RPS27A RRM1 RRM2 RRM2B RSAD1 RTN4IP1 SARDH SC5D SCCPDH SCD SCD5 SCO2 SCP2 SDHA SDHAF2 SDHB SDHC SDHD
SDR16C5 SDR39U1 SDR42E1 SDR9C7 SESN2 SH3BGRL3 SIRT3 SLC25A10 SLC25A13 SLC25A14 SLC25A17 SLC25A25 SLC25A4 SLC25A5 SLC25A6 SLC27A2 SLC2A1 SLC2A2 SMOX SNAP25 SNCA SOD1 SOD2 SOD3 SORD
SPR SQLE SQOR SRD5A1 SRD5A2 SRD5A3 SRXN1 STAB1 STAB2 STEAP1 STEAP1B STEAP2 STEAP3 STEAP4 STK11 STK40 STX1A STXBP1 SUMF1 SUOX SURF1 SYT5 TAFAZZIN TALDO1 TBXAS1
TCF7L2 TDG TDO2 TECR TECRL TET1 TET2 TET3 TH TKT TM7SF2 TMLHE TMX1 TMX4 TP53I3 TPH1 TPH2 TPO TRABD2A TRABD2B TST TXN TXN2 TXNDC12 TXNDC17
TXNDC2 TXNDC8 TXNL1 TXNRD1 TXNRD2 TXNRD3 TYR TYRP1 TYW1 TYW1B TYW5 UBA52 UBB UBC UCN UCP1 UCP2 UCP3 UEVLD UGDH UGP2 UQCR10 UQCR11 UQCRB UQCRC1
UQCRC2 UQCRFS1 UQCRH UQCRQ UTY VAMP2 VAT1 VAT1L VCAM1 VKORC1 VKORC1L1 WDR93 WWOX XDH

Link: http://amigo.geneontology.org/amigo/term/GO:0055114
